Organism: Danio rerio
Source: FishEnrichr library GO Cellular Component 2018
Set type: genes annotated to a Gene Ontology cellular component

Genes (14):
capza1a capza1b hip1 hip1rb si:dkey-197j19 wasa wasb wasla waslb wipf1a wipf1b wipf2a wipf2b wipf3

Gene set: endocytic patch (GO:0061645)
